Organism: Homo sapiens
Source: ENCORI (starBase), predicted sites supported by Argonaute CLIP-seq

Targets (2058):
AAK1, AASDHPPT, ABAT, ABCA1, ABCC9, ABHD10, ABHD17B, ABHD3, ABI2, ABL1, AC012213.5, AC048338.1, AC068547.1, AC079594.1, AC092143.1, AC098850.3, AC099850.2, AC124312.1, AC132217.2, AC244197.3, ACACA, ACADM, ACADSB, ACKR3, ACP1,
ACP3, ACSL4, ACTN1, ACTR1A, ACTR2, ACVR1B, ACVR2A, ACYP2, ADAM10, ADAM19, ADAM9, ADAMTS1, ADAMTS9, ADCY9, ADD3, ADGRF5, ADGRL2, ADGRL3, ADGRL4, ADIPOR2, ADRB1, ADRB2, AEBP2, AFF1, AFF4,
AGFG1, AGGF1, AGO1, AGO2, AGPAT3, AGPS, AHCTF1, AHI1, AHNAK, AHR, AHRR, AKAP11, AKAP12, AKAP6, AKT1, AKT3, AKTIP, AL132671.2, AL135905.2, AL138752.2, AL353671.1, AL365205.1, AL445685.3, ALCAM, ALDH1A1,
ALDH1A3, ALG10, ALG10B, ALG13, ALG2, ALG8, AMBRA1, AMER2, AMFR, AMMECR1L, AMOTL1, AMOTL2, ANAPC13, ANAPC7, ANGEL2, ANKRD40, ANKRD52, ANKS1A, ANLN, ANO6, ANP32B, ANP32E, AP001931.2, AP1AR, AP1M1,
AP1S2, AP4E1, APAF1, APC, APLP2, APOLD1, APP, ARF6, ARFGEF2, ARGLU1, ARHGAP17, ARHGAP18, ARHGAP20, ARHGAP29, ARHGAP35, ARHGAP5, ARHGDIA, ARHGEF1, ARHGEF10, ARHGEF12, ARHGEF17, ARHGEF18, ARHGEF3, ARID1A, ARID4B,
ARID5B, ARIH1, ARIH2, ARK2N, ARL1, ARL15, ARL2BP, ARL4A, ARL5A, ARL6IP5, ARL6IP6, ARMC9, ARNT, ARPC2, ARPC5, ARV1, ASAP1, ASB1, ASCC3, ASF1A, ASH1L, ASPH, ASXL3, ATAD2, ATF7IP,
ATG2B, ATL2, ATMIN, ATOSA, ATP11A, ATP11B, ATP11C, ATP13A3, ATP1B1, ATP2A2, ATP2B1, ATP5F1B, ATP5MC1, ATP5MC3, ATP6AP2, ATP6V0A2, ATP6V1C1, ATP6V1E1, ATPAF1, ATRN, ATRX, ATXN1, ATXN1L, ATXN7, AUTS2,
AXL, AZIN1, B3GLCT, B3GNT2, B4GALT1, B4GAT1, BACH1, BAG4, BAP1, BASP1, BATF, BBX, BCAP29, BCL11B, BCL2, BCL2L11, BCLAF3, BCORL1, BDKRB2, BEX4, BICC1, BICD1, BICD2, BKGD, BLCAP,
BLOC1S5-TXNDC5, BLOC1S6, BLTP1, BLTP3A, BMI1, BNIP2, BNIP3, BOD1L1, BPNT2, BRD10, BRMS1L, BRWD1, BRWD3, BSDC1, BTBD3, BTBD9, BTF3L4, BTG3, BTN2A1, BZW1, C11orf58, C11orf87, C18orf54, C21orf91, C22orf39,
C2orf42, C2orf69, C2orf72, C4orf46, C5, C5orf15, C5orf24, C6orf120, C6orf62, CAB39, CACNA2D1, CACNB2, CACUL1, CACYBP, CADM1, CADM2, CALCR, CALD1, CALU, CAMSAP2, CAND1, CANX, CAP2, CAPZA2, CARM1,
CARNMT1, CASD1, CASK, CASP2, CAST, CASTOR2, CBFB, CBL, CBLL1, CBR4, CBX2, CBX4, CBX5, CCDC117, CCDC144A, CCDC28A, CCDC43, CCDC47, CCDC50, CCDC85A, CCN1, CCNA2, CCND1, CCND2, CCNE2,
CCNG2, CCNJ, CCNT1, CCNT2, CCNYL1, CCSAP, CCSER2, CCT6A, CD164, CD2AP, CD59, CD9, CDC14A, CDC25B, CDC27, CDC42, CDC42EP3, CDC42SE1, CDC42SE2, CDC50A, CDC73, CDCA4, CDCA7, CDH11, CDH13,
CDH2, CDK12, CDK16, CDK17, CDK2, CDK5R1, CDK6, CDKN1B, CDKN2AIP, CDR2, CDS2, CDT1, CDYL, CDYL2, CEACAM6, CEBPA, CEBPD, CELF1, CEMIP2, CENPQ, CEP120, CEP350, CEP55, CEP97, CERS6,
CFAP97, CFL2, CGGBP1, CHCHD1, CHD1, CHD2, CHD6, CHD7, CHD9, CHML, CHMP1B, CHMP2B, CHMP5, CHORDC1, CHP1, CHRM2, CHST3, CHSY1, CHUK, CHURC1, CILK1, CIP2A, CITED2, CKAP4, CKAP5,
CKLF, CKS2, CLASP1, CLCC1, CLCF1, CLCN3, CLCN6, CLDN12, CLDND1, CLIC4, CLIP1, CLOCK, CLSPN, CMBL, CMPK1, CMPK2, CNEP1R1, CNIH4, CNKSR3, CNN3, CNOT4, CNOT6, CNOT8, CNOT9, CNTN1,
COA4, COL12A1, COL1A2, COL4A1, COMMD2, COPA, COPRS, COPS8, COQ7, CORO1C, COX11, CPD, CPEB2, CPEB3, CPOX, CPSF2, CRBN, CREB5, CREBBP, CREBRF, CREBZF, CREG1, CRIM1, CRK, CRKL,
CRLF3, CRYBG3, CRYZ, CSE1L, CSNK1G3, CSRNP3, CTBP2, CTDSPL2, CTNND1, CTNND2, CTSC, CUL2, CUL3, CUX1, CXCL8, CYB5D1, CYBB, CYLD, CYRIB, CYTH1, CYTH3, DAB2, DAG1, DARS1, DCAF16,
DCAF4, DCAF8, DCBLD2, DCP1A, DCP2, DCTN4, DCUN1D4, DCUN1D5, DDAH1, DDIT4, DDIT4L, DDX1, DDX3X, DDX3Y, DDX46, DDX47, DDX54, DDX55, DDX6, DEGS1, DEK, DENND11, DENND5A, DENND5B, DENND6A,
DENR, DERL1, DESI1, DGKA, DGKH, DHTKD1, DHX9, DIRAS2, DLC1, DLD, DLG5, DLL4, DNA2, DNAAF9, DNAJB14, DNAJB6, DNAJB9, DNAJC16, DNAJC19, DNAJC8, DOCK4, DPP8, DPY19L1, DPYSL2, DR1,
DST, DSTYK, DTNA, DUS4L, DUS4L-BCAP29, DUSP1, DUSP7, DYM, DYRK2, DZIP1, E2F3, EAF1, EDEM1, EDEM3, EDN1, EDNRA, EEA1, EEF2K, EFNA5, EFNB2, EFR3A, EGFR, EGR1, EHD1, EIF1AD,
EIF1AX, EIF2S3B, EIF3J, EIF4A1, EIF4A2, EIF4A3, EIF4B, EIF4E2, EIF4EBP2, EIF4G2, EIF5B, ELAVL2, ELF2, ELK3, ELK4, ELL, ELL2, ELMO2, ELMOD1, ELMOD2, ELOC, ELOVL5, EMCN, EML4, EMP1,
ENDOG, ENOPH1, ENPP4, ENSA, EOGT, EPAS1, EPB41L4B, EPDR1, EPHA5, EPS15, EPS8, ERBB4, ERC1, ERG, ERGIC2, ERI1, ERI2, ERN1, ERRFI1, ESCO2, ESM1, ESRP1, ESRRG, ETNK1, ETS1,
ETS2, EVI5, EWSR1, EXOC2, EXOC5, EXOG, EXOSC3, EXOSC6, EXOSC9, F2RL1, F3, FABP5, FADS1, FAF2, FAM107B, FAM120C, FAM135A, FAM13B, FAM13C, FAM168B, FAM169A, FAM217B, FAM219A, FAM222B, FAM241A,
FAM3C, FAM76B, FAM8A1, FAM91A1, FANCF, FANCL, FBLN5, FBXL16, FBXL20, FBXL3, FBXO11, FBXO28, FBXO30, FBXO33, FBXO34, FBXW11, FBXW7, FCF1, FCRLA, FDFT1, FERMT2, FEZ2, FGF1, FGF2, FGF5,
FGFR2, FHIP2A, FHL1, FHOD1, FIGN, FIGNL2, FILIP1, FITM2, FKBP1A, FKBP9, FLI1, FLT1, FMNL2, FMR1, FN1, FNBP1L, FNBP4, FNDC3A, FNDC3B, FNIP1, FOSL1, FOSL2, FOXD1, FOXF1, FOXF2,
FOXK1, FOXN2, FOXN3, FRMD4B, FRMD6, FRMD8, FRMPD4, FRS2, FSCN1, FSD1L, FSTL1, FUBP1, FUBP3, FUT4, FXR1, FXR2, FYN, FYRD1, FZD3, FZD5, FZD6, G2E3, G3BP1, G3BP2, GAB1,
GABARAPL1, GABARAPL2, GABPA, GABPB1, GABRA2, GABRB2, GABRG1, GALNT10, GALNT2, GAN, GAPVD1, GART, GAS7, GATA2, GATA4, GATAD1, GATAD2B, GCLC, GDA, GDI2, GET1, GFPT1, GIGYF1, GINS1, GJC1,
GLCCI1, GLI3, GLIS3, GLS, GLUD1, GLUL, GM2A, GMFB, GMPS, GNAI3, GNG12, GNG2, GNPDA1, GNS, GOLGA1, GOLGA5, GOLGA7, GOLIM4, GOLM1, GOLM2, GOLPH3, GOLT1B, GOPC, GORASP2, GOSR2,
GOT1, GPAT3, GPATCH2L, GPATCH8, GPBP1, GPCPD1, GPM6A, GPNMB, GPR107, GPR137B, GPR150, GPR180, GPR27, GPRC5B, GPX8, GRB10, GREB1, GREB1L, GREM1, GRIA2, GRK3, GSKIP, GSTA4, GTF2E1, GTPBP10,
GUCY1A1, GUCY1B1, GULP1, GXYLT1, HACD2, HAPSTR1, HBS1L, HDIP1, HEBP1, HECTD1, HEG1, HELLS, HERC3, HERC4, HIC2, HIF1AN, HIPK1, HIPK2, HIPK3, HIVEP2, HLF, HLTF, HMBOX1, HMGA2, HMGB1,
HMGCS1, HMOX1, HNRNPA3, HNRNPC, HNRNPD, HNRNPH1, HNRNPH2, HNRNPH3, HNRNPK, HNRNPU, HOOK1, HOPX, HOXA5, HP1BP3, HPS5, HPSE, HS2ST1, HS3ST1, HSDL1, HSP90AA1, HSPA13, HSPA9, HSPB7, HTATSF1, HYCC1,
HYOU1, IARS2, ID2, IDS, IER5, IFRD1, IFRD2, IGF1R, IGF2, IGF2R, IGFBP3, IGIP, IKBIP, IKZF2, IL6ST, ILF3, ING2, ING3, INHBA, INO80D, INPP1, INPP4A, INPP5F, INS-IGF2, INSIG1,
INTS6, IP6K1, IPMK, IPO7, IQGAP1, IQSEC1, IREB2, IRF2BP2, IRF4, IRS1, IRS2, IRS4, ISCA1, ITCH, ITFG1, ITGAV, ITGB1, ITGB3, ITM2B, ITPR1, ITPRID2, ITSN2, JAZF1, JCAD, JMJD1C,
JMY, JOSD1, JUN, KANK2, KANSL3, KATNAL1, KBTBD11-OT1, KBTBD6, KCNC2, KCNQ4, KCTD12, KCTD2, KCTD8, KDELR2, KDM1B, KDM4A, KDM5A, KDM7A, KDR, KDSR, KHDRBS1, KIAA0040, KIDINS220, KIF11, KIF13A,
KIF14, KIF21B, KITLG, KLF12, KLF13, KLF3, KLF4, KLF6, KLF9, KLHL2, KLHL20, KLHL24, KLHL42, KLHL5, KLHL9, KMT2A, KMT2C, KMT2E, KMT5B, KPNA4, KRABD4, KRABD5, KRAS, KRT10, KSR1,
L2HGDH, LAMC1, LANCL1, LATS1, LATS2, LBH, LBR, LCOR, LCORL, LCP1, LDAF1, LDB3, LEMD3, LEPR, LEPROTL1, LHFPL2, LHFPL6, LIFR, LIMCH1, LIMK1, LIMS1, LIN28B, LIN54, LIN7B, LIN7C,
LMAN1, LMAN2, LMBR1, LMBRD2, LMO2, LMO7, LNPEP, LOX, LPAR1, LPGAT1, LPIN1, LPIN2, LRATD2, LRIG1, LRP1, LRRC58, LRRC8A, LRRFIP2, LTBP1, LTN1, LUC7L3, LY75, LY75-CD302, LYN, LYPLA1,
LYPLA2, LYRM2, LYSMD3, M6PR, MAFG, MAGEA12, MAL2, MALT1, MAP1B, MAP1LC3B, MAP2, MAP3K1, MAP3K2, MAP3K5, MAP3K7, MAP4K3, MAP4K4, MAP4K5, MAP7D1, MAP9, MAPK1, MAPK1IP1L, MAPK9, MAPRE1, MARCHF6,
MARCKS, MARCKSL1, MARF1, MARS2, MAT2A, MATR3, MBIP, MBNL1, MBNL2, MBOAT2, MBP, MBTPS2, MCFD2, MCL1, MCM10, MDM2, ME2, MED1, MED12L, MED13, MED20, MED28, MED29, MED6, MED9,
MEF2C, METAP2, MEX3B, MEX3C, MEX3D, MFAP3, MFHAS1, MGA, MGAT2, MGAT4A, MGAT5, MGME1, MIA3, MIB1, MID1IP1, MIDEAS, MIEF1, MIER1, MIER3, MIGA1, MIMS1, MINPP1, MIS12, MKLN1, MKNK2,
MLLT10, MMD, MMP16, MMS22L, MMUT, MOB1B, MOB4, MOCS2, MON2, MORC3, MOSMO, MOSPD2, MPDZ, MPHOSPH6, MPRIP, MPZL3, MRE11, MREG, MRFAP1, MRI1, MRPL42, MRPL50, MRPS35, MRS2, MRTFB,
MSL1, MSMO1, MSN, MTAP, MTDH, MTERF3, MTF2, MTFR1, MTM1, MTMR1, MTMR12, MTMR2, MTMR9, MTSS1, MTSS2, MTUS1, MXD4, MYB, MYCN, MYEF2, MYLIP, MYLK, MYNN, MYO10, MYO6,
MYO9A, MYT1L, MYZAP, MZT1, N4BP2, NAA16, NAA30, NAA50, NAAA, NAB1, NABP2, NACC2, NADK2, NAGA, NAMPT, NAP1L1, NAP1L2, NAP1L5, NAPB, NAV1, NAV2, NBR1, NCAM1, NCEH1, NCK1,
NCKAP1, NCOA3, NCOA4, NCOA7, NCOR2, NCR3LG1, NDN, NDUFA9, NDUFAF7, NDUFB5, NDUFS1, NECTIN4, NEDD4, NEDD4L, NEGR1, NEK7, NEMF, NEO1, NET1, NF1, NFASC, NFAT5, NFIA, NFIB, NFIC,
NFYA, NHLRC2, NID1, NIN, NIPA1, NIPBL, NIPSNAP2, NKIRAS1, NKX3-2, NMD3, NOAZFP, NOG, NOL12, NOL4, NOP56, NOS3, NOTCH1, NOVA1, NOVA2, NPC1, NPEPPS, NPM1, NPNT, NPY1R, NR1D2,
NR2C2, NR2F2, NR3C1, NR4A2, NR5A2, NRAS, NRBP1, NRCAM, NREP, NRG1, NRIP1, NRP1, NRXN1, NSD2, NSMAF, NSMCE3, NTN4, NUDCD1, NUDCD3, NUDT21, NUFIP2, NUP153, NUP160, NUP43, NUP58,
OAF, OAS2, OAZ1, OCIAD1, ODF2L, OGA, OGT, OMG, OPA3, ORC5, ORMDL1, ORMDL3, OSBP, OSBPL8, OSMR, OSTM1, OTUD4, OTUD6B, OTULIN, OXR1, PACS2, PAFAH1B1, PAG1, PAICS, PAIP2,
PAK2, PAK6, PALM2AKAP2, PALS1, PAM, PAN3, PANK3, PAPOLA, PAPOLG, PAPSS1, PAQR3, PARD6B, PATZ1, PAWR, PAXIP1, PBRM1, PBX3, PCDH8, PCDH9, PCDHB14, PCF11, PCLAF, PCMTD1, PCNP, PCNX1,
PCSK1, PDCD10, PDCD4, PDCD6-AHRR, PDCL, PDE12, PDE7B, PDGFA, PDHA1, PDIK1L, PDLIM5, PDS5A, PDS5B, PDZD2, PDZD8, PEAK1, PEG10, PELI2, PFDN4, PFKFB3, PFN2, PGM2L1, PHACTR2, PHC3, PHF10,
PHF12, PHF20L1, PHF6, PI15, PI4KB, PICALM, PIGA, PIGK, PIGM, PIGX, PIK3C2A, PIK3R1, PIKFYVE, PIM2, PIN1, PIP4K2A, PIP4K2B, PIP4K2C, PIP4P1, PITPNA, PITPNM3, PJA2, PKD1, PKD2, PKIA,
PKMYT1, PKN2, PKP4, PLA2G12A, PLAA, PLAGL2, PLCG1, PLCXD3, PLEKHA2, PLEKHA3, PLEKHB2, PLIN3, PLK2, PLOD2, PLPP3, PLPP6, PLS3, PLXNA2, PLXNC1, PM20D2, PMAIP1, PMP22, PNISR, PNN, PNRC2,
PODXL, POGK, POGLUT2, POLK, POLQ, POLR1F, POLR2B, POU2F1, PPARGC1A, PPFIBP1, PPHLN1, PPIL4, PPM1A, PPM1B, PPM1D, PPM1F, PPP1CB, PPP1R16B, PPP1R2, PPP1R9A, PPP1R9B, PPP2CA, PPP2R1B, PPP2R5A, PPP2R5C,
PPP2R5E, PPP3CA, PPP3R1, PPP4R2, PPP6C, PPP6R3, PPTC7, PRDM13, PRDM2, PRDX3, PREPL, PREX1, PRKAB1, PRKAB2, PRKACB, PRKAG2, PRKAR1A, PRKCH, PRNP, PROK2, PROSER1, PROX1, PRR15L, PRRC2C, PRRG4,
PRTG, PSAT1, PSD3, PSIP1, PSMD10, PSPC1, PTAR1, PTBP1, PTBP3, PTEN, PTGER2, PTGER4, PTK2, PTP4A1, PTPN11, PTPN12, PTPN13, PTPN14, PTPN22, PTPRJ, PTPRZ1, PTTG1IP, PUM1, PUM2, PURB,
QDPR, QKI, QSER1, RAB11FIP2, RAB14, RAB18, RAB21, RAB22A, RAB23, RAB31, RAB34, RAB35, RAB3B, RAB3GAP2, RAB5A, RAB5C, RAB7A, RAB8B, RABEP1, RAC1, RAD18, RAD21, RADX, RAI14, RALGPS2,
RAN, RANBP10, RANBP6, RAP1A, RAP1B, RAP2A, RAP2B, RAP2C, RAPGEF1, RAPGEF2, RASA2, RASEF, RASSF2, RASSF8, RBAK, RBBP6, RBBP9, RBFOX2, RBL1, RBM12, RBM12B, RBM15, RBM20, RBM47, RBM8A,
RBSN, RC3H1, RCHY1, RDH11, RDX, RECK, REEP3, RELL1, RELN, RERE, RETREG3, REV1, REV3L, RFC3, RFTN1, RFTN2, RFX7, RGS2, RGS5, RHOA, RHOBTB3, RHOT1, RIC1, RICTOR, RIF1,
RIGI, RIMKLB, RIMS3, RLIM, RND3, RNF10, RNF103, RNF11, RNF111, RNF122, RNF13, RNF138, RNF145, RNF166, RNF169, RNF170, RNF19A, RNF2, RNF24, RNF38, RNF44, RNF6, RNFT1, RO60, ROCK2,
ROR2, RPL23, RPL7L1, RPRD1A, RPRD2, RPS6KA3, RPS6KB1, RRAGB, RRAS2, RRM2B, RRP15, RSBN1L, RSF1, RSL24D1, RTF1, RTL8C, RTN4, RUFY2, RUFY3, RUNX1, RXRA, RYBP, S100PBP, S1PR1, SACS,
SAMD12, SAMD8, SAR1A, SASH1, SAT2, SAV1, SBF1, SC5D, SCAF11, SCAMP1, SCD, SCML1, SCML2, SCOC, SCRN3, SDC2, SDE2, SEC16A, SEC23A, SEC23IP, SEC31A, SEC63, SECISBP2L, SEH1L, SEL1L,
SEL1L3, SEMA3F, SEMA4C, SEMA5A, SEMA6D, SENP5, SEPTIN11, SEPTIN6, SEPTIN8, SERBP1, SERF2, SERINC1, SERINC3, SERP1, SERPINB9, SERPINE2, SERPINH1, SERPINI1, SERTAD2, SERTAD3, SESN1, SESN3, SETD7, SF3A3, SFPQ,
SFXN1, SGCE, SGIP1, SGPP1, SH3BP5, SH3PXD2A, SHC1, SHCBP1, SHE, SHISA2, SHOC2, SHQ1, SHROOM4, SIK2, SIN3A, SIN3B, SINHCAF, SIPA1L2, SIRAL1, SIRT1, SKA2, SLAIN1, SLBP, SLC11A2, SLC12A5,
SLC16A1, SLC1A3, SLC25A24, SLC25A32, SLC25A36, SLC25A37, SLC25A42, SLC26A2, SLC2A10, SLC2A14, SLC2A3, SLC30A4, SLC30A5, SLC30A7, SLC31A1, SLC35A3, SLC35B4, SLC35E1, SLC35F1, SLC35F2, SLC35F5, SLC35G1, SLC36A1, SLC38A1, SLC38A2,
SLC38A7, SLC38A9, SLC39A10, SLC39A14, SLC41A1, SLC41A2, SLC4A10, SLC4A4, SLC4A7, SLC5A3, SLC6A1, SLC6A11, SLC6A15, SLC7A1, SLC7A11, SLC7A6, SLF2, SLIT2, SLITRK5, SLK, SLTM, SMAD1, SMAD2, SMAD3, SMAD5,
SMARCA1, SMARCA2, SMARCA5, SMARCAD1, SMARCD1, SMC1A, SMC4, SMG1, SMG7, SMG8, SMIM13, SMIM29, SMOC2, SMURF1, SMURF2, SNAI2, SNAP25, SNAPC1, SNAPC3, SNRPB2, SNRPN, SNTB2, SNU13, SNURF, SNX1,
SNX16, SNX17, SNX22, SNX30, SNX6, SOCS3, SOCS4, SOCS5, SOCS6, SOD2, SON, SORT1, SOS1, SOWAHC, SOX2, SOX5, SP1, SP3, SPART, SPAST, SPATA2, SPCS3, SPIN1, SPRED1, SPRING1,
SPRTN, SPRY4, SPTBN1, SPTLC1, SPTSSA, SPTSSB, SQLE, SREK1IP1, SRF, SRGAP1, SRP72, SRRM4, SRSF1, SRSF10, SRSF11, SRSF2, SRSF6, SS18L1, SSR1, SSR3, ST3GAL2, STAC, STAG1, STAG2, STAM,
STAM2, STARD13, STARD4, STAU2, STC2, STEAP2, STK17B, STK25, STK26, STK38, STK38L, STK4, STRADB, STRN, STRN3, STX16, STX1B, STX3, STX6, STXBP1, STXBP3, STXBP5, STYX, SUB1, SUCO,
SULF1, SUMO3, SUPT16H, SUPT20H, SUPT4H1, SUPT6H, SURF4, SUSD5, SUSD6, SUZ12, SWAP70, SYDE1, SYN2, SYNCRIP, SYNJ1, SYNPR, SYNRG, SYT1, SYT11, SYVN1, SZRD1, TACC1, TAF11, TAF12, TAF1A,
TAF3, TAF9B, TANC2, TAOK1, TAOK3, TARDBP, TBC1D12, TBC1D15, TBC1D22B, TBC1D5, TBC1D9, TBCEL, TBK1, TBL1XR1, TBP, TBX2, TBX5, TCAIM, TCF12, TCF4, TCP1, TCP11L2, TDG, TEAD1, TEC,
TENT4B, TENT5C, TERF2IP, TES, TET1, TET2, TFAP2A, TFPI, TGFBR1, TGFBR2, TGFBR3, TGIF1, TGOLN2, THBS1, THRA, THRB, THUMPD3, TIAL1, TIFA, TIMELESS, TIMM10B, TIMM17B, TIMM21, TIMP2, TIMP3,
TINAGL1, TIPRL, TJAP1, TJP1, TLCD4, TLN1, TLNRD1, TM2D2, TM4SF1, TM4SF18, TM7SF3, TM9SF3, TMA16, TMCO1, TMED10, TMED2, TMED7, TMEFF2, TMEM106B, TMEM123, TMEM135, TMEM161B, TMEM165, TMEM167A, TMEM167B,
TMEM170A, TMEM185B, TMEM237, TMEM245, TMEM267, TMEM33, TMEM41A, TMEM41B, TMEM43, TMEM47, TMEM64, TMEM68, TMF1, TMOD2, TMOD3, TMPO, TMTC1, TMTC3, TMX1, TMX3, TMX4, TNFAIP3, TNFRSF10B, TNFRSF10D, TNFSF11,
TNKS2, TNRC6A, TNS1, TNS3, TOB1, TOMM5, TOMM6, TOMM70, TOPBP1, TP53INP1, TPCN1, TPD52, TPD52L1, TPGS2, TPP1, TRA2B, TRAM1, TRAPPC14, TRAPPC6B, TRAPPC8, TRIM2, TRIM22, TRIM23, TRIM33, TRIM35,
TRIM36, TRIM4, TRIM52, TRIM59, TRIM71, TRIO, TRPM7, TSC22D1, TSC22D2, TSC22D3, TSLIG2, TSNAX, TSPAN12, TSPAN13, TTC14, TTC3, TTC33, TTC5, TTF2, TTLL5, TTR, TUBA1C, TUBB2A, TUBB3, TUFT1,
TUSC2, TWSG1, TXLNA, TXNDC12, TXNDC5, U2SURP, UBA6, UBE2B, UBE2D1, UBE2G2, UBE2I, UBE2J1, UBE2K, UBE2N, UBE2R2, UBE2W, UBE3C, UBL3, UBN2, UBP1, UBQLN1, UBR1, UBXN4, UFL1, UFM1,
UGCG, UGT8, ULK2, UNC119B, UNC50, UNKL, USF3, USP14, USP15, USP25, USP28, USP31, USP32, USP33, USP42, USP47, USP6NL, USP9X, UTP25, UTP3, UTY, UXS1, VAMP3, VAPA, VASH1,
VASH2, VCPIP1, VDAC1, VDAC2, VEZF1, VEZT, VGLL3, VHL, VIRMA, VLDLR, VMA21, VPS13A, VPS13C, VPS33A, VTA1, VTI1A, VTI1B, WASF1, WASF3, WASHC4, WDFY2, WDFY3, WDR26, WDR36, WDR45B,
WDR47, WDR77, WDR82, WIPF1, WNK3, WNT5A, WRNIP1, WSB1, XIAP, XKR8, XPO1, XPO4, XPOT, XRN1, XRN2, XTBD1, YAP1, YEATS4, YES1, YLPM1, YME1L1, YOD1, YPEL2, YPEL5, YRDC,
YTHDF1, YWHAB, YWHAE, YWHAG, YWHAQ, ZBED6, ZBTB10, ZBTB16, ZBTB20, ZBTB24, ZBTB34, ZBTB35, ZBTB38, ZBTB44, ZBTB5, ZBTB6, ZBTB8A, ZC3H11A, ZC3H12C, ZC3H15, ZC3H4, ZC3H6, ZC3H7A, ZC3HAV1, ZCCHC14,
ZCCHC2, ZCCHC24, ZDHHC17, ZDHHC2, ZDHHC21, ZEB1, ZEB2, ZFAND1, ZFAND5, ZFAND6, ZFAT, ZFC3H1, ZFHX4, ZFP14, ZFP36, ZFP36L2, ZFX, ZKSCAN8, ZMAT3, ZMYND8, ZNF107, ZNF12, ZNF148, ZNF207, ZNF217,
ZNF236, ZNF25, ZNF260, ZNF267, ZNF274, ZNF280D, ZNF292, ZNF302, ZNF326, ZNF362, ZNF365, ZNF398, ZNF518A, ZNF518B, ZNF532, ZNF605, ZNF614, ZNF638, ZNF644, ZNF652, ZNF654, ZNF697, ZNF711, ZNF718, ZNF721,
ZNF724, ZNF740, ZNF770, ZNF783, ZRANB2, ZSCAN25, ZSCAN29, ZYG11B

microRNA: hsa-miR-429
